# AG 213 CTD 00002496

Organism: Homo sapiens
Source: Enrichr library DSigDB
Set type: genes related to a drug: targets, kinase assay hits, perturbation signatures and literature links
Resource: http://tanlab.ucdenver.edu/DSigDB/DSigDBv1.0/

Genes (25):
ALDH1A1 ALOX12 ALOX15 ALOX15B CACNA1H CBX1 CYP1A2 CYP2C19 CYP3A4 DRD1 EHMT2 FEN1 GAPDH HIF1A HPGD HSD17B10 MAPK1 MAPT MPHOSPH8 NFKB1 POLK RECQL RGS4 TDP1 VDR
